autosomal dominant nonsyndromic deafness 34
Rattus norvegicus, Alliance of Genome Resources disease annotations

An autosomal dominant nonsyndromic deafness that has material basis in heterozygous mutation in the NLRP3 gene on chromosome 1q44.

Identifier: DOID:0080270
Synonyms: autosomal dominant deafness 34 with or without inflammation; DFNA34
Parent terms: is a autosomal dominant nonsyndromic deafness
Evidence codes: IEA electronic annotation

Associated genes (1):
- Nlrp3 (NLR family, pyrin domain containing 3): implicated via orthology, IEA based on NLRP3 (Hsa)
